GO term: fatty acid binding
Species: Arabidopsis thaliana
Database: Gene Ontology annotations
Description: Binding to a fatty acid, an aliphatic monocarboxylic acids liberated from naturally occurring fats and oils by hydrolysis.
Identifier: GO:0005504
Parent terms: is a lipid binding; is a monocarboxylic acid binding
Aspect: molecular function
Evidence codes: IBA biological aspect of ancestor; IDA direct assay; IEA electronic annotation; IPI physical interaction

Genes annotated directly (6):
- DIR1 (Bifunctional inhibitor/lipid-transfer protein/seed storage 2S albumin superfamily protein): enables, IDA PMID:18552128; IEA; IBA
- FAP1 (Chalcone-flavanone isomerase family protein): enables, IPI with dodecanoic acid PMID:22622584; IBA
- AT5G48490 (Bifunctional inhibitor/lipid-transfer protein/seed storage 2S albumin superfamily protein): enables, IEA; IBA
- FAP3 (Chalcone-flavanone isomerase family protein): enables, IPI with hexadecanoic acid PMID:22622584; IBA
- FAP2 (Chalcone-flavanone isomerase family protein): enables, IDA PMID:22622584; IPI with saturated fatty acid PMID:22622584; IBA
- ACX2 (acyl-CoA oxidase 2): enables, IEA; IBA

Genes annotated directly: enables, IBA (6):
ACX1, ACX3, ACX5, ACX6, AT3G01327, AT3G52130

Genes annotated directly: enables, IEA (7):
AT5G55460, AT5G05960, AT5G55410, AT3G07450, AT3G53980, AT5G55450, AT2G37870
